# Tonsil-L2-PDC

Organism: Homo sapiens
Source: Enrichr library Azimuth 2023
Set type: marker genes of a cell type
Resource: https://azimuth.hubmapconsortium.org/

Genes (9):
AJAP1, AZIN2, LINC01226, PAFAH2, EPHA2, TTC39A, RIMS3, MYCL, ATP13A2
